# metachromatic leukodystrophy pathway

Organism: Homo sapiens
Source: Rat Genome Database Pathway Ontology annotations
Evidence codes: EXP inferred from experiment

An autosomal recessive condition resulting from alterations in cerebroside metabolism due to defects in the cerebroside sulfatase enzyme.

Genes annotated directly: EXP from SMPDB (23):
- SPTLC2 (serine palmitoyltransferase long chain base subunit 2)
- UGCG (UDP-glucose ceramide glucosyltransferase)
- SPTLC1 (serine palmitoyltransferase long chain base subunit 1)
- SGPP2 (sphingosine-1-phosphate phosphatase 2)
- PLPP1 (phospholipid phosphatase 1)
- SGMS1 (sphingomyelin synthase 1)
- ACER3 (alkaline ceramidase 3)
- ENPP7 (ectonucleotide pyrophosphatase/phosphodiesterase 7)
- GAL3ST1 (galactose-3-O-sulfotransferase 1)
- DEGS2 (delta 4-desaturase, sphingolipid 2)
- NEU3 (neuraminidase 3)
- GBA1 (glucosylceramidase beta 1)
- CERK (ceramide kinase)
- UGT8 (UDP glycosyltransferase 8)
- GALC (galactosylceramidase)
- B4GALT6 (beta-1,4-galactosyltransferase 6)
- GLB1 (galactosidase beta 1)
- KDSR (3-ketodihydrosphingosine reductase)
- GLA (galactosidase alpha)
- ACER1 (alkaline ceramidase 1)
- ARSA (arylsulfatase A)
- SGPL1 (sphingosine-1-phosphate lyase 1)
- SPHK2 (sphingosine kinase 2)

Identifier: PW:0002532
Synonyms: arylsulfatase A deficiency pathway; deficiency of cerebroside-sulfatase pathway; metachromatic leukodystrophy disease pathway; Scholz cerebral sclerosis pathway; sulfatide lipoidosis pathway
Parent terms: is a sphingolipidosis pathway; is a hereditary central nervous system demyelinating disease pathway
